# microtubule minus-end

Organism: Homo sapiens
Source: Gene Ontology annotations
Aspect: cellular component
Evidence codes: IBA biological aspect of ancestor; IDA direct assay; IEA electronic annotation; ISS sequence or structural similarity

The end of a microtubule that does not preferentially grow (polymerize).

Genes annotated directly (7):
- ASPM (assembly factor for spindle microtubules): located in, IDA (part of spindle midzone) PMID:21044324
- SVIL (supervillin): located in, ISS
- CAMSAP1 (calmodulin regulated spectrin associated protein 1): colocalizes with, IDA PMID:24486153; IDA PMID:24706919
- CAMSAP3 (calmodulin regulated spectrin associated protein family member 3): colocalizes with, IDA PMID:24486153 | located in, IEA
- ABRAXAS2 (abraxas 2, BRISC complex subunit): colocalizes with, IDA PMID:26195665
- NUMA1 (nuclear mitotic apparatus protein 1): located in, IDA PMID:26765568
- CAMSAP2 (calmodulin regulated spectrin associated protein family member 2): colocalizes with, IDA PMID:24486153; IDA PMID:24706919; IDA PMID:24908486; IBA | located in, IEA

Identifier: GO:0036449
Synonyms: microtubule minus end
Parent terms: is a microtubule end
